# Carcinoma of lung

Organism: Homo sapiens
Source: Enrichr library DisGeNET
Set type: genes associated with a disease
Resource: https://www.disgenet.org

Genes (2475):
AAA1, AAAS, AAGAB, ABCA1, ABCA4, ABCB1, ABCB4, ABCB6, ABCC1, ABCC11, ABCC2, ABCC3, ABCC4, ABCC5, ABCC8, ABCE1, ABCF1, ABCG2, ABCG8, ABI3, ABI3BP, ABL1, ABO, ACACA, ACE,
ACKR3, ACLY, ACP1, ACSBG1, ACSL3, ACTB, ACTBP2, ACTN4, ACVR1B, ADAM11, ADAM15, ADAM17, ADAM23, ADAM28, ADAM8, ADAM9, ADAMTS12, ADAMTS5, ADAMTS7, ADAMTS8, ADAR, ADARB1, ADCYAP1, ADCYAP1R1, ADGRE2,
ADH1C, ADH5, ADIPOQ, ADM, ADORA3, ADRA1A, ADRA2B, ADRB2, ADSS1, AFAP1, AFAP1-AS1, AFAP1L2, AGER, AGO1, AGO2, AGR2, AGT, AGTR1, AGTR2, AHR, AHRR, AHSA1, AICDA, AIFM1, AIFM2,
AIMP1, AIMP2, AK4, AK5, AKR1A1, AKR1B1, AKR1B10, AKR1C1, AKR1C3, AKT1, AKT1S1, AKT2, AKT3, ALB, ALCAM, ALDH1A1, ALDH1A3, ALDH1L1, ALDH2, ALDH7A1, ALDOA, ALK, ALKBH1, ALKBH3, ALOX12B,
ALOX15, ALOX15B, ALPI, ALX4, AMACR, AMH, AMOT, AMPD1, ANGPT1, ANGPT2, ANGPTL1, ANKRD18B, ANKRD36B, ANLN, ANO1, ANPEP, ANTXR1, ANXA1, ANXA2, ANXA4, ANXA5, APAF1, APC, APCS, APEX1,
APOB, APOBEC3H, APOC3, APOE, APOM, APP, APRT, AQP1, AQP3, AQP5, AQP9, AR, AREG, ARG2, ARHGAP24, ARHGAP5, ARHGDIB, ARHGEF11, ARHGEF2, ARHGEF28, ARHGEF5, ARHGEF7, ARL11, ARL4C, ARMC3,
ARMC8, ARMH1, ARPP21, ARRB1, ASAH1, ASAP3, ASCL1, ASH1L, ASS1, ASXL1, ATD, ATF2, ATF3, ATF4, ATG3, ATG4B, ATG7, ATM, ATN1, ATP11A, ATP2C1, ATP6AP2, ATP6V1E1, ATP7B, ATR,
AURKA, AURKB, AVP, AXIN1, AXIN2, AXL, AZGP1, B2M, B3GAT1, BACH1, BAG1, BAG6, BAK1, BAP1, BARD1, BAX, BCAR1, BCL10, BCL2, BCL2A1, BCL2L1, BCL2L11, BCR, BDNF, BECN1,
BHLHE40, BHLHE41, BID, BIRC2, BIRC3, BIRC5, BIRC7, BMAL1, BMI1, BMP2, BMP4, BMP6, BMS1, BNIP3, BOP, BPIFA1, BPIFB1, BPTF, BRAF, BRCA1, BRCA2, BRD2, BRD4, BRINP1, BRK1,
BRMS1, BRS3, BSG, BTBD7, BTG2, BTG3, BTN2A1, BTN3A1, BTRC, BUB1, BUB1B, C1D, C1QBP, C2, C20orf181, C2CD5, C5AR1, CABLES1, CABYR, CACNA2D2, CADM1, CALCA, CALCR, CALM1, CALM2,
CALM3, CALU, CAMKK1, CAMP, CANX, CARD10, CARMIL1, CASP1, CASP2, CASP3, CASP4, CASP5, CASP7, CASP8, CASP9, CASR, CASS4, CASZ1, CAT, CAV1, CAVIN3, CBLIF, CBLL2, CBR1, CBS,
CBX5, CBX7, CC2D1A, CCAT2, CCDC6, CCL19, CCL2, CCL20, CCL21, CCL22, CCL28, CCL4, CCL5, CCL7, CCN1, CCN2, CCN4, CCNA1, CCNB1, CCNB2, CCND1, CCND2, CCND3, CCNH, CCNY,
CCP110, CCR2, CCR4, CCR6, CCR7, CD151, CD22, CD24, CD27, CD274, CD276, CD33, CD34, CD40, CD40LG, CD44, CD47, CD55, CD59, CD68, CD74, CD79A, CD80, CD82, CD9,
CDC123, CDC20, CDC25B, CDC25C, CDC34, CDC42, CDC42EP3, CDC45, CDC6, CDCA5, CDCA8, CDCP1, CDH1, CDH13, CDH17, CDH2, CDK1, CDK2, CDK20, CDK4, CDK5, CDK6, CDKN1A, CDKN1B, CDKN1C,
CDKN2A, CDKN2B, CDKN2B-AS1, CDKN2D, CDKN3, CDX2, CEACAM3, CEACAM5, CEACAM7, CEBPA, CEBPB, CELIAC2, CEMP1, CENPW, CEP170, CEP43, CERS6, CETN1, CFAP100, CFB, CFH, CFL1, CFLAR, CFTR, CGA,
CHD5, CHEK1, CHEK2, CHFR, CHGA, CHI3L1, CHKA, CHKB, CHL1, CHMP4C, CHODL, CHPT1, CHRM3, CHRNA1, CHRNA3, CHRNA4, CHRNA5, CHRNA7, CHRNA9, CHRNB4, CHUK, CIB1, CIB2, CILK1, CIMIP1,
CIP2A, CIRSR, CITED4, CIZ1, CKAP4, CKS1B, CKS1BP7, CLCP1, CLDN1, CLDN18, CLDN2, CLDN6, CLDN7, CLIC4, CLPTM1, CLPTM1L, CLSPN, CLU, CLYBL, CMA1, CNOT6, CNTN1, COL11A2, COL18A1, COL4A2,
COL4A5, COMMD3-BMI1, COMT, COPD, COX5A, COX8A, CPB2, CPD, CPOX, CPQ, CPS1, CPS1-IT1, CPSF4, CRABP2, CREB1, CRIPTO3, CRIPTOP6, CRISP2, CRK, CRKL, CRMP1, CRP, CRTAC1, CRTAP, CRTC1,
CRTC2, CRYGD, CRYZ, CSF1, CSF1R, CSF2, CSF3, CSH1, CSH2, CSK, CSMD3, CSNK2A2, CSNK2A3, CST3, CSTA, CSTB, CSTF2, CT45A1, CTAG1A, CTAG1B, CTCF, CTCFL, CTDP1, CTDSPL, CTLA4,
CTNNB1, CTNND1, CTNND2, CTSB, CTSD, CTSK, CUBN, CUL3, CUL4A, CUX1, CX3CR1, CXADR, CXCL1, CXCL12, CXCL14, CXCL16, CXCL17, CXCL5, CXCL6, CXCL8, CXCR1, CXCR2, CXCR4, CXCR6, CYB561D2,
CYGB, CYP17A1, CYP19A1, CYP1A1, CYP1A2, CYP1B1, CYP24A1, CYP26A1, CYP27B1, CYP2A13, CYP2A6, CYP2B6, CYP2C18, CYP2C19, CYP2C9, CYP2D6, CYP2E1, CYP2F1, CYP2R1, CYP3A4, CYP3A5, CYP4F3, CYTIP, CYTOR, DAB2,
DACH1, DACT2, DACT3, DAND5, DAP, DAPK1, DAPK3, DCAF12, DCAF4, DCC, DCK, DCTN6, DDA1, DDB2, DDIAS, DDIT3, DDIT4, DDR1, DDR2, DDX3X, DDX43, DDX59, DECR1, DEF6, DEK,
DENND2D, DERL1, DESI2, DHCR24, DHCR7, DHDDS, DHDH, DICER1, DIXDC1, DKK1, DLC1, DLD, DLEU7, DLK1, DLL1, DLL4, DLX5, DMBT1, DMP1, DNAH11, DNAH8, DNAI7, DNAJB4, DNM1L, DNMT1,
DNMT3A, DNMT3B, DOCK8, DOK2, DOK4, DOK7, DOT1L, DPP4, DPYSL2, DPYSL3, DRD1, DRD2, DRD4, DRG1, DROSHA, DSG3, DSP, DST, DTYMK, DUOX1, DUOX2, DUOXA1, DUOXA2, DUS2, DUSP1,
DUSP2, DUSP4, DUSP6, DUT, DVL1, DVL1P1, DVL3, DYNLRB1, DYRK1B, E2F1, E2F2, E2F3, E2F4, E2F8, EBAG9, EBI3, EBNA1BP2, EBP, ECE1, EDN1, EDNRA, EDNRB, EEF1A1, EEF1A2, EFCAB7,
EFEMP1, EFNA1, EFNA3, EGF, EGFL7, EGFR, EGLN2, EGLN3, EGR1, EI24, EIF2AK2, EIF2AK3, EIF2S1, EIF3A, EIF3E, EIF3J, EIF4A2, EIF4E, EIF4EBP1, EIF5A, ELANE, ELAVL1, ELAVL2, ELAVL4, ELF3,
ELK1, ELN, EML4, EMP1, EMP2, EMP3, EMX2, ENG, ENO1, ENO2, ENTPD1, ENTPD5, EP300, EPAS1, EPB41L3, EPCAM, EPHA2, EPHA3, EPHA4, EPHA7, EPHA8, EPHB2, EPHB4, EPHB6, EPHX1,
EPHX2, ERBB2, ERBB3, ERBB4, ERCC1, ERCC2, ERCC3, ERCC4, ERCC5, ERCC6, ERF, ERG, ERGIC3, ERLEC1, ERRFI1, ERVK-11, ERVK-12, ERVK-2, ERVK-22, ESPL1, ESR1, ESR2, ETAA1, ETS1, ETS2,
ETV4, ETV5, EVA1A, EXO1, EXTL3, EYA4, EZH2, EZR, F13A1, F13B, F2R, F2RL1, F2RL3, F3, FADS1, FADS2, FAM13A, FAM168A, FAM3B, FAM3C, FANCL, FAS, FASLG, FASN, FAT1,
FAT4, FBLN5, FBN2, FBRS, FBXO32, FBXO4, FBXO8, FDFT1, FEN1, FERMT1, FES, FEV, FEZ1, FGF2, FGF3, FGFR1, FGFR2, FGFR3, FGFR4, FHIT, FKBP10, FKBPL, FLNA, FLNB, FLOT1,
FLT4, FMO3, FN1, FNDC3A, FOLH1, FOLH1B, FOLR1, FOSL1, FOXA1, FOXA2, FOXC2, FOXF1, FOXF2, FOXJ2, FOXJ3, FOXM1, FOXO1, FOXO3, FOXP3, FOXP4-AS1, FPR2, FRA16D, FRAT1, FRMD3, FRMD5,
FRY, FSD1, FSD1L, FST, FSTL1, FTO, FUS, FUT1, FUT3, FUT4, FUT5, FUT6, FUT7, FUT8, FUT9, FXYD3, G0S2, G3BP1, GAB1, GAB2, GABPA, GABRA3, GABRQ, GADD45A, GADD45B,
GADD45G, GALNT3, GAPDH, GAS6, GAST, GATA2, GATA3, GATA5, GATAD2B, GATD3, GATD3B, GC, GCLC, GCLM, GCNT1, GDE1, GDF1, GDF10, GDF15, GDNF, GEM, GFI1, GFM1, GFUS, GGCT,
GGT1, GGT2P, GGTLC3, GGTLC4P, GGTLC5P, GHRH, GHSR, GINS1, GJA1, GJB1, GJB2, GLB1, GLCE, GLDC, GLI1, GLIPR1, GLRX3, GLS, GLYAT, GNAI2, GOLGA2, GOLPH3, GOLT1A, GOPC, GORASP1,
GPC3, GPC5, GPR19, GPR4, GPR42, GPR78, GPRC5A, GPRC5C, GPRC5D, GPX1, GPX2, GPX4, GRAP2, GRB2, GREB1, GRHL2, GRN, GRP, GRPR, GSEC, GSK3B, GSN, GSPT1, GSTA1, GSTA4,
GSTK1, GSTM1, GSTM2, GSTM3, GSTM4, GSTP1, GSTT1, GTF2H1, GTF2H3, GTF2IRD1, GTPBP4, GYPA, H2AX, H3C4, HADHA, HAP1, HBE1, HBEGF, HBP1, HCAR1, HCAR3, HCG15, HCG17, HCG18, HCG21,
HCG9, HDAC1, HDAC2, HDAC3, HDAC4, HDAC8, HDAC9, HDGF, HDL3, HERC5, HES1, HEY1, HFE, HGF, HHIP, HIF1A, HIPK2, HK1, HK2, HKDC1, HLA-A, HLA-B, HLA-C, HLA-DOB, HLA-DQA1,
HLA-DRB1, HLA-DRB4, HLA-G, HLA-L, HM13, HMG20B, HMGA1, HMGA2, HMGB1, HMGCR, HMOX1, HNF1A-AS1, HNF1B, HNRNPA2B1, HNRNPC, HNRNPDL, HNRNPL, HOPX, HORMAD2, HORMAD2-AS1, HOTAIR, HOTTIP, HOXA1, HOXA11, HOXA5,
HOXA9, HOXD3, HPGD, HPGDS, HPR, HPRT1, HPSE, HRAS, HS3ST2, HSD17B1, HSD17B6, HSF1, HSP90AA1, HSP90AB1, HSPA12B, HSPA1A, HSPA1B, HSPA1L, HSPA2, HSPA4, HSPA5, HSPA8, HSPA9, HSPB1, HSPB2,
HSPB3, HSPG2, HTATIP2, HTC2, HTRA3, HUWE1, HYAL1, HYAL2, HYKK, IAPP, IBSP, ICAM1, ID1, IDH2, IDO1, IFI27, IFNA1, IFNA13, IFNAR1, IFNB1, IFNG, IFNL2, IFRD1, IGF1, IGF1R,
IGF2, IGF2-AS, IGF2R, IGFBP2, IGFBP3, IGFBP4, IGFBP5, IGFBP6, IGFBP7, IKBKB, IL10, IL12A, IL13, IL13RA2, IL15, IL16, IL17A, IL17B, IL17D, IL17F, IL18, IL18R1, IL1A, IL1B, IL1RN,
IL2, IL20, IL22, IL24, IL27, IL2RA, IL31RA, IL32, IL33, IL33R, IL37, IL4, IL6, IL6R, IL7, IL7R, IL9, IL9R, ILRUN, ING4, ING5, INSM1, INSR, INVS, IPO7,
IPO8, IPO9, IQGAP3, IRAG2, IRAK3, IREB2, IRF2, IRF5, IRF7, IRS1, IRS2, ISG20, IST1, ITGA2, ITGA5, ITGA6, ITGA7, ITGA9, ITGAM, ITGAV, ITGAX, ITGB1, ITGB3, ITGB6, ITIH1,
ITIH5, ITK, JAG1, JAK1, JAK2, JAK3, JAM3, JTB, JUN, KANK1, KAT5, KAT8, KATNA1, KCNA3, KCNH1, KCNJ5, KCNQ1, KDM1A, KDM2A, KDM3A, KDM4A, KDM4B, KDM5B, KDM8, KDR,
KEAP1, KHDC4, KIDINS220, KIF14, KIF22, KIF23, KIF2A, KIF2C, KIF4A, KIF5B, KIR3DL2, KIT, KITLG, KL, KLF17, KLF4, KLF5, KLF6, KLHL1, KLK11, KLK2, KLK8, KLKB1, KLRC4-KLRK1, KLRK1,
KNG1, KPNA2, KRAS, KRT18, KRT19, KRT20, KRT5, KRT7, KRT8, L1CAM, LAMC2, LAMTOR3, LANCL1, LAPTM4B, LARS1, LASP1, LATS2, LBX1, LCN2, LCP2, LCS1, LDHA, LDHB, LDLR, LDOC1,
LEF1, LEP, LEPQTL1, LEPR, LETM1, LGALS1, LGALS3, LGALS3BP, LGALS4, LGSN, LHX6, LIG1, LIG4, LILRB1, LIMD1, LIMK1, LIN28A, LIN28B, LINC00240, LINC00243, LINC00313, LINC00328, LINC00342, LINC00963, LINC01194,
LINC01828, LMLN, LMNA, LMO3, LOC100507703, LOC102724560, LOC107987479, LOC730101, LONP1, LOX, LOXL2, LPA, LPAR1, LPAR2, LPCAT1, LPP, LPXN, LRFN2, LRIG1, LRP1, LRPAP1, LRRC42, LRRC59, LRRFIP1, LSM1,
LSP1, LTA, LTF, LUM, LYNX1, LYPD4, LZTS1, MACROH2A2, MAD1L1, MAD2L1, MAFG, MAGEA2, MAGEA3, MAGEA4, MAGEC1, MAGEC2, MAGED1, MAGEE1, MAGT1, MAK16, MALAT1, MALINC1, MAP1B, MAP2K1, MAP2K2,
MAP2K4, MAP2K6, MAP2K7, MAP3K1, MAP3K20, MAP3K3, MAP3K7, MAP3K8, MAPK1, MAPK12, MAPK14, MAPK3, MAPK6, MAPK8, MAPK9, MAPKAPK2, MAPRE1, MARCKS, MARCKSL1, MARK2, MARVELD3, MATK, MAU2, MB, MBD1,
MBD2, MBD3, MBD4, MBL2, MBL3P, MBP, MC4R, MCAT, MCC, MCL1, MCRS1, MCTS1, MDC1, MDC1-AS1, MDK, MDM2, MDM4, ME1, MECP2, MED12, MED19, MED23, MEF2D, MEI4, MEN1,
MEOX2, MERTK, MET, METTL13, METTL6, MFSD2A, MGC27382, MGMT, MGR1, MIA, MICA, MIF-AS1, MIIP, MINDY3, MIR101-1, MIR101-2, MIR106A, MIR10B, MIR122, MIR1224, MIR1236, MIR1244-1, MIR1258, MIR125A, MIR125B2,
MIR126, MIR1262, MIR127, MIR128-2, MIR129-2, MIR130A, MIR132, MIR133B, MIR135B, MIR137, MIR139, MIR140, MIR141, MIR143, MIR144, MIR145, MIR146A, MIR146B, MIR148B, MIR149, MIR150, MIR155, MIR15A, MIR16-1, MIR17,
MIR17HG, MIR182, MIR183, MIR18A, MIR191, MIR192, MIR193A, MIR195, MIR197, MIR198, MIR19A, MIR19B1, MIR200C, MIR203A, MIR204, MIR205, MIR206, MIR20A, MIR21, MIR210, MIR212, MIR214, MIR217, MIR22, MIR221,
MIR222, MIR223, MIR224, MIR23A, MIR23B, MIR25, MIR26A1, MIR26B, MIR27A, MIR27B, MIR297, MIR29A, MIR29B1, MIR29B2, MIR29C, MIR300, MIR301B, MIR30A, MIR30C1, MIR30C2, MIR30D, MIR31, MIR31HG, MIR32, MIR328,
MIR330, MIR335, MIR337, MIR338, MIR33A, MIR33B, MIR342, MIR34A, MIR34B, MIR34C, MIR361, MIR3662, MIR370, MIR374A, MIR375, MIR381, MIR410, MIR411, MIR423, MIR424, MIR425, MIR4423, MIR4435-2HG, MIR448, MIR449A,
MIR449C, MIR451A, MIR486-1, MIR487B, MIR490, MIR493, MIR494, MIR495, MIR499A, MIR5100, MIR517A, MIR545, MIR5689, MIR608, MIR622, MIR625, MIR629, MIR660, MIR708, MIR7515, MIR875, MIR93, MIR944, MIR9500, MIR96,
MIR99A, MIRLET7A3, MIRLET7B, MIRLET7BHG, MIRLET7C, MIRLET7G, MKLN1, MKS1, MLH1, MLRL, MMP1, MMP10, MMP12, MMP13, MMP14, MMP19, MMP2, MMP26, MMP28, MMP3, MMP7, MMP8, MMP9, MOAP1, MOB1A,
MOB4, MOGS, MOK, MORF4, MORF4L1, MOS, MPG, MPL, MPO, MPZL2, MRC1, MRTFA, MSH2, MSH3, MSH5, MSH5-SAPCD1, MSI1, MSI2, MSLN, MSMB, MSN, MSR1, MST1, MST1R, MT-CO2,
MT-ND1, MT1G, MTA1, MTA2, MTA3, MTAP, MTDH, MTFMT, MTG1, MTHFR, MTMR3, MTOR, MTR, MTRR, MTUS1, MTX1, MUC1, MUC16, MUC2, MUC4, MUC5AC, MUL1, MUTYH, MVP, MXD1,
MXI1, MXRA5, MYC, MYCL, MYCN, MYD88, MYDGF, MYH6, MYL12A, MYL12B, MYL9, MYLK, MYO18B, MYO6, MYO9B, MYRF, MZB1, NAB2, NABP2, NAIF1, NANOG, NANOS2, NANOS3, NAPSA, NAT1,
NAT2, NBN, NCAM1, NCOA3, NDC80, NDRG1, NDUFC2, NEAT1, NECTIN1, NECTIN4, NEDD4, NEDD4L, NEDD9, NEIL2, NEK10, NEK2, NEK4, NEK6, NEMF, NES, NEU1, NEURL1, NF1, NF2, NFASC,
NFATC1, NFATC2, NFE2L2, NFKB1, NFKBIA, NGF, NHERF1, NINL, NISCH, NKD1, NKX2-1, NKX2-1-AS1, NKX2-8, NLN, NLRP2, NMB, NMBR, NME1, NME2, NMU, NOCT, NOD1, NOD2, NOG, NOS2,
NOTCH1, NOTCH2, NOTCH3, NOTCH4, NOX4, NOX5, NPC1, NPM1, NPRL2, NPS, NQO1, NR0B2, NR1H2, NR1I2, NR2C2, NR2F2, NR3C1, NR4A1, NR4A2, NR4A3, NRAS, NRG1, NRP1, NRP2, NSD1,
NSD2, NSD3, NTHL1, NTN1, NTRK1, NTRK2, NTRK3, NTS, NTSR1, NUCLEOLIN, NUDCD1, NUDT1, NUF2, NUMB, NUMBL, NUP205, NUP98, NXF1, OAZ1, OBP2A, OCA2, OCLN, OGG1, OLA1, ONECUT1,
OPN4, OPRM1, OPRPN, OPTN, OR12D3, OR5V1, ORAI1, ORM1, OSR1, OVCA2, OXA1L, OXT, OXTR, PABPC1, PAEP, PAFAH1B1, PAH, PAK1, PAK4, PAK5, PAM, PAOX, PAPPA, PARN, PARP1,
PAWR, PAX5, PAX6, PBK, PBRM1, PCBP1, PCDHB@, PCLAF, PCNA, PDCD1, PDCD1LG2, PDCD4, PDCD5, PDCD6, PDE4A, PDE4D, PDGFA, PDGFB, PDGFRB, PDIK1L, PDK1, PDPK1, PDS5B, PDSS2, PDXP,
PEA15, PEBP4, PECAM1, PELP1, PER1, PERP, PFN2, PGBD1, PGBD3, PGF, PGR, PGR-AS1, PGRMC1, PHF20, PHLPP1, PHLPP2, PHPT1, PIAS3, PIGR, PIK3CA, PIK3CB, PIK3CD, PIK3CG, PIK3R1, PIK3R3,
PIM1, PIN1, PITX1, PIWIL1, PKD1, PKLR, PKM, PKP3, PLA2G10, PLA2G1B, PLA2G2A, PLA2G4A, PLA2G6, PLAGL2, PLAT, PLAU, PLAUR, PLB1, PLCH1, PLCL1, PLF, PLG, PLIN3, PLK1, PLK3,
PLPP5, PLRG1, PMAIP1, PMEPA1, PML, PMS2, PNO1, POFUT3, POFUT4, POLB, POLD1, POLD4, POLDIP2, POLE4, POLK, POLL, POLM, POLR1G, POLR1HASP, POMC, PON1, POR, PORCN, POSTN, POT1,
POTEF, POU3F1, POU5F1, PPARA, PPARD, PPARG, PPARGC1A, PPIA, PPIG, PPM1D, PPM1F, PPME1, PPP1CA, PPP1CC, PPP1R13L, PPP1R18, PPP2R1A, PPP2R1B, PPP2R2B, PPP2R2C, PPP2R5E, PR@, PRB2, PRDM1, PRDM2,
PRDM5, PRDX1, PRDX2, PRDX3, PRDX4, PRDX6, PRIMA1, PRKAA1, PRKAA2, PRKAB1, PRKCA, PRKCB, PRKCE, PRKCI, PRKCZ, PRKDC, PRKN, PRL, PRMT1, PRMT5, PROCR, PROM1, PRR11, PRRC2A, PRRT2,
PRRX1, PRSS55, PSD4, PSG2, PSMA4, PSMA6, PSMB6, PSMD2, PSMD7, PSMD8, PSMD9, PSORS1C1, PSRC1, PTBP1, PTEN, PTGER2, PTGFRN, PTGIS, PTGR1, PTGS1, PTGS2, PTH, PTHLH, PTK2, PTK2B,
PTK7, PTN, PTP4A1, PTPA, PTPN11, PTPN13, PTPN3, PTPRD, PTPRG, PTPRU, PTRH2, PTTG1, PVR, PVT1, PWAR1, PWAR4, PXDN, PXN, PYCARD, QKI, QRSL1, QTRT1, RAB25, RAB40B, RAB5A,
RABEP2, RABEPK, RAC1, RACGAP1, RACK1, RAD17, RAD18, RAD21, RAD23B, RAD51, RAD51B, RAD52, RAD9A, RAF1, RAG1, RALBP1, RALY, RAMP2, RAN, RANBP9, RAP1A, RARA, RARB, RASA1, RASD2,
RASEF, RASSF1, RASSF2, RASSF3, RASSF4, RASSF5, RASSF7, RASSF8, RB1, RBBP6, RBFOX1, RBFOX2, RBL1, RBL2, RBM10, RBM39, RBM45, RBM5, RBM6, RBMS3, RBP2, RCOR1, RECK, RECQL4, REEP5,
REG1A, RELA, REN, REST, RET, RETN, REV1, REV3L, RGCC, RGS17, RGS6, RHOA, RICTOR, RIMS2, RIOX1, RIOX2, RIT1, RMC1, RNASE3, RNASEL, RND3, RNF111, RNF146, RNF19A, RNH1,
RNU2-1, ROBO1, ROCK1, ROR2, RORC, ROS1, RP1, RPA1, RPE65, RPL14, RPL19, RPL36A, RPN2, RPS15A, RPS6KA1, RPS6KA2, RPS6KA3, RPSA, RRAD, RRM1, RRM2B, RTCB, RTL10, RUNX3, RXRA,
RYBP, RYR1, S100A11, S100A12, S100A13, S100A14, S100A2, S100A4, S100A6, S100A7A, S100A8, SACK1A, SACK1B, SAGE1, SAI1, SALL4, SAMSN1, SARNP, SASH1, SAT1, SATB1, SATB2, SBSN, SCARA3, SCD,
SCG5, SCGB1A1, SCGB1D2, SCGB3A1, SCGB3A2, SCGN, SCLC1, SCN7A, SCRIB, SCT, SDC1, SDF4, SDHAF2, SEC14L2, SEC62, SECISBP2L, SEL1L, SELENOF, SEMA3B, SEMA3F, SEMA4B, SEMA5A, SEMA6A, SEMA6D, SENP1,
SENP8, SERPINA1, SERPINA13P, SERPINA4, SERPINB2, SERPINB3, SERPINB4, SERPINB5, SERPINE1, SERPINF1, SESN2, SETD1A, SETD2, SETDB1, SEZ6L, SEZ6L2, SFN, SFRP1, SFTPA1, SFTPA2, SFTPB, SFTPD, SGCG, SGMS1, SGO1,
SGSM3, SH2B1, SH2B3, SH3RF1, SHC1, SHC3, SHH, SHISA3, SHMT1, SHMT2, SHOX2, SIAH2, SIN3A, SIPA1, SIRT1, SIRT2, SIRT5, SIRT6, SIX3, SKA2, SKAP2, SKP2, SLAMF1, SLC12A9, SLC16A1,
SLC17A4, SLC19A1, SLC1A5, SLC1A7, SLC22A16, SLC22A3, SLC25A3, SLC27A2, SLC27A3, SLC27A4, SLC28A1, SLC2A1, SLC2A10, SLC2A14, SLC2A3, SLC2A4RG, SLC30A1, SLC31A1, SLC33A1, SLC3A2, SLC44A1, SLC44A4, SLC45A2, SLC46A1, SLC4A9,
SLC52A2, SLC5A5, SLC5A8, SLC67A1, SLC6A3, SLC7A4, SLCO1B1, SLCO6A1, SLIT2, SLIT3, SLPI, SLU7, SMAD1, SMAD2, SMAD3, SMAD4, SMAD6, SMAD7, SMAGP, SMARCA1, SMARCA2, SMARCA4, SMARCB1, SMARCD1, SMARCE1,
SMO, SMUG1, SMURF1, SNAI1, SNAI2, SNCG, SNIP1, SNORA80E, SNORD138, SNX1, SNX2, SOAT1, SOCS1, SOCS2, SOCS3, SOD1, SOD2, SOD3, SOSTDC1, SOX1, SOX15, SOX17, SOX18, SOX2, SOX2-OT,
SOX30, SOX4, SOX7, SOX9, SP1, SPAG11A, SPAG11B, SPAG5, SPAG9, SPARC, SPDEF, SPHK2, SPINK7, SPN, SPNS2, SPP1, SPRY2, SPRY4, SPZ1, SRA1, SRC, SRCIN1, SRI, SRRM2, SRSF1,
SRSF2, SRY, SSAV1, SSBP1, SST, SSTR1, SSTR2, SSTR3, SSTR4, SSTR5, ST13, ST14, ST8SIA4, STAT1, STAT3, STAT5B, STAT6, STC1, STIP1, STK11, STMN1, STOML2, STS, STYK1, SULF1,
SULF2, SULT1A1, SULT1E1, SUMO1, SUN2, SUSD2, SUV39H2, SYCE1L, SYNGR2, SYNJ2, SYT1, SYTL2, TAB3, TAC1, TACSTD2, TAFAZZIN, TAGLN, TAM, TAP1, TAPBP, TAT, TBC1D7, TBC1D9, TBK1, TBL1XR1,
TBX1, TBXA2R, TCF19, TCF4, TCF7L2, TCHP, TDP1, TDP2, TEAD1, TEAD2, TENT4A, TEP1, TERF1, TERF2, TERT, TET1, TFAM, TFAP2A, TFAP2B, TFDP1, TFEB, TFPI, TFPI2, TFRC, TGFA,
TGFB1, TGFBI, TGFBR1, TGFBR2, TGM1, TGM2, THBD, THBS1, THEM4, THOP1, THY1, TICAM2, TIE1, TIMD4, TIMELESS, TIMM8A, TIMMDC1, TIMP1, TIMP2, TIMP3, TJP1, TLCD3A, TLE1, TLR1, TLR4,
TLR9, TM4SF1, TM4SF4, TM7SF2, TMED1, TMED7, TMED7-TICAM2, TMEFF2, TMEM100, TMEM132C, TMEM196, TMEM205, TMEM209, TMEM219, TMEM45B, TMEM88, TMPO, TMPRSS13, TMPRSS4, TNC, TNF, TNFAIP8, TNFRSF10A, TNFRSF10B, TNFRSF10D,
TNFRSF11A, TNFRSF12A, TNFRSF1A, TNFSF10, TNFSF11, TNFSF8, TNKS, TNKS2, TNS4, TNXB, TOB1, TOMM40, TOP1, TOP2A, TOP2B, TOPBP1, TOPORS, TOX2, TP53, TP53AIP1, TP53BP1, TP63, TP73, TPO, TPT1,
TPX2, TRAF2, TRAF4, TRAF6, TRARG1, TRAT1, TRBV20OR9-2, TRE-TTC3-1, TREH, TREM1, TRIM11, TRIM21, TRIM24, TRIM26, TRIM28, TRIM31, TRIM31-AS1, TRIM62, TRIT1, TRO, TRPA1, TRPC1, TRPM8, TSBP1, TSC1,
TSC2, TSG101, TSGA13, TSPAN12, TSPAN2, TSPO, TSPY1, TSPY10, TSPY3, TSPY4, TSPYL2, TSPYL5, TTF1, TUBA1B, TUBA1C, TUSC1, TUSC2, TWIST1, TWSG1, TXN, TXNIP, TXNRD1, TXNRD2, TYMP, TYMS,
TYRO3, UBA7, UBE2C, UBE2I, UBE2K, UBE2N, UBE2S, UBR5, UCA1, UCHL1, UCN, UCN3, UCP2, UFL1, UGT1A1, UGT1A6, UGT1A7, UGT2B17, UGT8, UHRF1, UHRF2, ULBP1, UNG, USE1, USF2,
USO1, USP1, USP14, USP18, USP19, USP22, USP24, USP25, USP33, USP39, USP44, USP6, USP8, USP9X, UVRAG, VAV1, VAV2, VCL, VCX, VDAC2, VDR, VEGFA, VEGFC, VEGFD, VGF,
VGLL4, VHL, VIM, VIP, VIPR1, VIPR2, VRK1, VSIG4, VSNL1, VTA1, VTCN1, VTI1A, VWF, WASL, WDHD1, WDR77, WDTC1, WEE1, WHR1, WIF1, WLS, WNK1, WNT3, WNT3A, WNT4,
WNT5A, WNT7A, WNT7B, WT1, WWOX, WWTR1, XCL1, XDH, XIAP, XIST, XKR3, XPA, XPC, XPO1, XPR1, XRCC1, XRCC3, XRCC4, XRCC5, XRCC6, XRCC6P5, XRN2, YAP1, YBX1, YEATS4,
YWHAG, YWHAZ, YY1, YY1AP1, ZAR1, ZBTB16, ZBTB20, ZBTB7A, ZC3H12D, ZEB1, ZEB2, ZFP36, ZFP57, ZHX2, ZIC1, ZMYND10, ZNF143, ZNF148, ZNF185, ZNF322, ZNF398, ZNF654, ZNRD2, ZSCAN31, ZYX
